# Ventromedial hypothalamic nucleus, dorsomedial part

Organism: Mus musculus (genes given as human orthologs)
Source: Harmonizome dataset Allen Brain Atlas Adult Mouse Brain Tissue Gene Expression Profiles
Set type: tissue
Association: gene-tissue associations by differential expression of gene across tissues
Measurement: gene expression by in situ hybridization

High expression (1009):
RCCD1, ADAMTS1, NR5A1, GATC, MOB3A, NAA20, GTF3C2, POLDIP3, MBOAT7, CD8B, SETDB2, ZMYM4, LONRF3, DISP3, AK2, ESYT3, FEZF1, TMEM9, SEC61A2, WFDC8, ETS2, MCFD2, ANKS6, CACNA2D1, FKBP6,
CAMSAP1, GSTZ1, WDR44, CRABP1, XRN1, N4BP1, GALNS, RIOK3, SEMA4F, DYNC2H1, VKORC1L1, SPTLC3, SENP7, RTL5, CDK5, ITK, GNB2, FNDC9, RPL10, NFRKB, KISS1, MED21, AMIGO2, NLGN2, KISS1R,
CXCL10, TEAD2, GTF2H2, ZMYM5, TRO, SND1, RABL2A, S100PBP, POPDC1, VSIR, CDH2, TTC3, HSPA13, NXPE2, MTNAP1, CYP21A2, LMO4, LGALS8, PRMT1, C14orf119, BRWD1, FBXO10, RAB9B, AKR1B10, NUP88,
CDH4, GRHL2, KMT5B, OVGP1, AKAP8, DOC2A, CRX, SYCE1, GNAI2, GPR171, CIMAP2, ORMDL3, TSPAN12, MYD88, SOX11, KARS1, PUSL1, ZFP64, WASHC4, ATOH1, TAF9B, PRKD3, SYT5, TOMM20, DDX19B,
MEMO1, EIF4E3, MS4A8, MOV10, PRPF3, HAND1, RPL5, ASCL2, BCL2L14, KLHL10, PLXNA3, LSM14A, PTPRN, CD300LD, FOXB1, NR0B1, ESR1, CPNE3, CCDC80, ACIN1, WDR27, TFCP2, GDPD2, DDX39A, TNRC6B,
CUTC, DOK2, FSCN2, SLAMF1, HSD3B7, WSB1, SGPP1, MCM3AP, ZNF346, STXBP2, AGRP, ZNF580, TBC1D12, CBX5, PP2D1, ALG14, BRMS1L, DDX55, UGT2B10, TSTD1, PSMB4, FAM227A, MAN2C1, WNT5A, TRAIP,
NGB, PNMA3, TRA2B, AADAT, MAP3K19, LCA5, SPATA24, DNAJC16, CNN2, DONSON, AHCY, IL7, UTF1, GTF2I, SWI5, ASB4, RIC1, TMEM35A, GCA, YME1L1, SETDB1, GLIPR1L2, RNASE2, P3H3, TNPO1,
SPINT2, STARD3NL, CDHR2, SSR1, MESD, TRIP4, GCK, GPR50, GPR149, ATIC, RRM2B, COQ8B, PXYLP1, SFRP5, TCL1A, ADGRE5, SAMSN1, CDC7, FAM193A, SLC35E4, TRAPPC12, IST1, SERPINA3, BLCAP, C11orf91,
TYR, CASP4, TAS2R40, BAG2, GASK1A, PAM, QPCTL, C2orf68, KEAP1, RALA, TMEM175, TMX1, ITIH3, C9orf152, RAB2A, SLIT2, PYROXD2, JAM3, SPTSSB, CTH, TARS1, ENDOG, PKP1, PRPSAP2, DDOST,
LY9, KMT5C, ANKMY2, LRCH2, STEAP3, MRGPRX2, OAF, GAMT, OMP, DICER1, FZD5, BBS10, ZCCHC18, DMTF1, PLEKHA3, HM13, RPN1, NRAP, RRP12, CDX2, PRSS41, NOL3, KCNK2, SLC35F5, NTPCR,
ZP3, IL10RB, OGFOD1, GRB7, HSPB7, CEP68, SSH3, USP11, ARMCX3, NOP58, BTG3, CUL7, PRR14L, CPA4, TP53RK, PLAC8L1, RAB22A, TMEM40, PCSK1N, N4BP2L1, TM2D3, TMEM67, GPLD1, POMC, ZMYM3,
COX17, PLXNC1, MARCHF7, RPS6KA6, TSHR, ZDHHC2, TUB, EMC6, STK25, GET1, CSTA, FHL1, STARD7, HYAL3, RPL31, CLPSL2, FAM217A, HSPA1L, MINDY4, DOHH, PIERCE2, DOCK7, SEC61B, GLO1, TMT1A,
GAL, SERGEF, PLSCR3, RPGR, RS1, SAV1, RPS12, MEOX2, SLC17A9, MARVELD3, LANCL1, NLRC4, CALB1, UPF1, FUCA2, CEP15, CYB5B, SP4, DDX39B, COG2, RAMP1, CAAP1, IGSF1, GCLC, LY6H,
KCNE3, PLAGL1, ADIPOQ, SLC13A5, ACADVL, FAM216A, PRPSAP1, C1GALT1C1, RAD51, GPC4, NOP56, ZFYVE27, KANSL1, TP53, GPX3, MAOA, C18ORF21, ID4, PKD1L1, BLK, RPS24, DCLRE1B, MRPL32, P2RY14, COL22A1,
EPB41L4B, PRSS50, MAGEL2, ANXA10, GLOD5, BBS9, BTK, PCSK1, PTP4A2, SLC5A3, C16orf54, GALNT2, PTPN6, AATF, RPL21, CCDC187, DNAH1, GTPBP10, SDC2, SWSAP1, CCN4, ERO1A, SURF4, MSLN, ZFR,
ANKFN1, CRHR2, GOLGA5, PEG10, RPL35A, CCL24, IL17RE, CSN2, DNAJC11, CHSY1, TMEM179, HBS1L, FGFRL1, FRAT1, IL4, MSRB2, MUC15, PLIN1, IL4R, ANAPC4, BIRC6, BEX1, XBP1, RPL15, GALNT16,
SIRT4, USP27X, LRR1, SLC22A13, KDM5A, ADGRG1, GATA2, DPH2, FOXJ2, MKI67, KLHL36, WDR46, STAG2, CCDC15, IPO9, SRSF2, DYRK1A, KRTCAP2, PMCH, BTLA, CTSS, CCDC78, HDAC6, SOX12, RIPPLY3,
CFAP77, SPAG7, TMEM248, ALDH16A1, GDPGP1, AGBL2, PSMA8, GPR35, ABCD1, CAMK1G, PRKRIP1, HINT2, PACC1, TTC8, RPL11, IL27RA, RRP7A, TBPL2, ULK3, RNH1, ISL1, ATF1, SULT1C3, DNAAF5, FAM161A,
EMC3, CHIA, EIF3M, PARP9, MTHFD2L, PHKB, VEZF1, LCN2, RPS6KA4, MACIR, RPL3L, TLR2, PMVK, PRKCSH, MACROH2A1, ATP13A4, C5, DERA, ACOT12, CLBA1, GPR101, ELF1, NTRK2, REXO2, ADRA2A,
METTL8, OMD, REV3L, FASTKD4, CNR2, SCARB1, SCRG1, P4HA2, USP4, TMEM80, BANK1, EEF1G, RBL1, RNF121, VPS33A, CBX3, COPZ1, LEPR, VTI1B, HNRNPD, PNLIP, GFRA3, H2BC4, ZNF764, FGF3,
PABPN1, SUPT6H, MTX2, ELOF1, ZNF672, STX16, PAK3, GTF2H1, RRH, OS9, NLRP5, ANAPC5, PDIA5, WDR72, NXF1, PGRMC1, AADAC, METTL22, TCEA3, RPS6KA2, CD99L2, FAM117B, DCXR, UBE2K, C3orf52,
XIRP1, RP1L1, CMTR1, PEX5, DPH7, OPN4, RCN1, HSPH1, RPS25, SMAD5, FOXL1, RYBP, TSPAN10, SET, CST11, DNAJB9, SMCO1, CD44, MRGPRE, TDRD1, PPP1R9A, TMEM186, TMBIM6, CRTC3, CNOT10,
TMPRSS11A, CEP120, BIRC3, CFAP418, MYO1H, AHCTF1, C7orf25, DNAJC17, BUB3, SLC49A4, SELL, CASP6, TRMT2A, GNL3, GZMK, NOTCH4, BMP10, IGSF23, TSLIG2, GMPS, ERP29, CARTPT, SGCE, PRDM6, QSOX2,
TMX4, IFT27, BRCA1, GRIA1, LRRC45, TRAM1L1, SLC6A19, IFT81, SERPINA10, TCEA2, PODXL2, LRRK2, GDPD3, CFAP44, RNF138, TIMCC, ATG16L2, TOR1A, DENND1A, NUBP2, SARAF, ELP2, CROCC, NEUROG1, LAMA4,
TMEM106C, POLE3, RNASE13, HNF4A, PAPSS1, RBBP8, FAM20B, OR13A1, DAAM1, VANGL2, TRAPPC5, PLIN5, PSME1, DPM3, WRNIP1, USP24, ADAMDEC1, MORF4L2, OBI1, GJD4, DDX5, GOLM2, PLD3, TMEM190, BCL3,
CHRM5, LARS2, MMGT1, AIMP2, SOX2, ARHGAP36, CNBD2, EXOSC7, EPS8L1, MAGEH1, TAC3, MAPK15, ETAA1, ASCC2, DISC1, RBBP6, BAIAP3, CDH13, ZNF43, ITGA10, FGFR4, IDH2, CHMP2A, CNR1, PCDH19,
GLRA3, RRAD, NUCB2, GREM2, PGR, ILKAP, GTF2A1, TMPRSS11E, HPDL, WRAP53, ALDH4A1, MAGED1, IGFBPL1, BMP2, REG4, NIPAL4, IDH1, ODAD4, GLP1R, KIAA1328, FKBP15, EYA1, WDR55, PKP3, CXCL2,
MASP2, B4GALT4, JPH2, MRPS31, PPP1R14C, SOX9, CD86, CISH, FAAP100, ADAM29, GPC3, CPSF7, ANXA1, ARMC10, SPEF2, GHRHR, EFNA5, MC3R, LRRC42, MYCBPAP, ABTB1, CFAP410, RAB11FIP3, RACK1, FAM90A1,
MMP11, ANXA13, DBN1, OSGEP, ECEL1, SPPL3, RREB1, CCNT2, ADCY6, MAPK3, ODAD1, ERP44, RPP21, NTF4, CMTM7, PPM1M, EXOSC10, GPR85, SLC38A5, C19orf38, PLA2G10, STAG3, TGIF2, DNAJA3, BCL2L10,
CITED1, AS3MT, KCNA5, AKAP8L, MFSD2A, RRP15, NUP205, BCL2L12, CSTF2, ZFP92, SLC29A3, AFF4, AMHR2, GHRH, MTM1, QRICH2, LRIG1, TTC39A, ALOX15, FBP2, CATSPER3, COQ4, RPS2, OPRK1, SCAMP3,
GSTP1, XPR1, AMY2B, HUWE1, PCDHA10, ABR, KRT40, KRT81, NUP210, GSX1, RERG, AK4, TRMU, QNG1, SDSL, PITPNM1, HOOK3, ALOX12, SELPLG, ANO9, NPTX2, ABHD15, DPP6, UFSP1, HOXD10,
PCDHA11, CNGA4, TMC4, RUNX3, IRF1, ADAM7, LTC4S, SFI1, CRB1, DYNC1LI1, ARHGDIA, PLA2G6, DLK1, PTGS2, RDH12, HAP1, TMEM164, RHBDD1, NECTIN3, EID2B, USP22, REST, NPDC1, DCAF12, BSND,
CTSV, OR56A3, CMIP, NEMP2, JAK2, ATP8A1, MEIG1, CPT1A, E2F2, CFD, ZNF445, ABCC9, CIMIP4, RABL3, ORMDL1, CDKN2C, ALPG, AGPAT5, MAFK, KRT8, PRRC2B, PRC1, TNFRSF19, RRS1, CCNB1,
MAP7D3, TAB1, PLAUR, TMT1B, SMC5, DEPTOR, SYN2, SAPCD2, PLET1, MED27, CALCR, TET2, PDYN, EIF2S1, FGFR1, GRN, UNC119, HMGCS2, RAD51B, RCC1, ARRB2, SNX22, KHDRBS2, LTF, ACER3,
ZNF691, HDC, MOSMO, ILF3, CLN3, GPS1, DDRGK1, CD5L, NAPEPLD, RETN, MED7, JMJD8, NPY1R, ERN1, F8, PDIA6, ANKRD10, VAT1, C14orf180, MYBBP1A, SLC67A1, LFNG, FBXW5, RNF213, CEP20,
GARNL3, CMTM4, TNFRSF8, MED8, PCDHGC4, ITGB1BP1, SLC6A6, TMEM183A, SDC4, INTS3, PICK1, HPS1, GNPAT, MRPS23, DYRK1B, SNTG1, TEX9, FCER1G, FRZB, TAFAZZIN, KMO, SLC16A10, HTR3B, OPRL1, SST,
EPCAM, LEP, AKR7A2, SNAI3, OCLN, CLPTM1, LRATD2, ME2, DYNLRB1, BTNL2, PPOX, DERL2, TCF3, NYAP1, FZD9, KIF4A, P2RY6, HEATR1, ADCYAP1, GTSE1, RPS6KL1, GRIK3, CD1D, ASAH1, ADGRL3,
AURKC, PTBP1, IRF8, RASA1, DIO2, IFNAR1, MOGAT1, SHC4, SLC5A9, FASTKD5, ZCCHC9, OR5AR1, METAP2, TM4SF20, LIMS2, PNMT, NSMCE1, C20orf96, ADGRL2, BBX, C2, CBLN1, DRAM1, VIT, SENP8,
STK4, TCTN2, DDX3Y, RNF135, TMED4, DPEP2, QTGAL, NUDT11, CREB3L2, SLC1A3, RAB24, C1orf74, FZR1, FAM110C, PNMA5, LGR4, TRIL, ASPM, PCDHB2, SIX1, ARL16, MAEL, MORN1, RGS3, SNX33,
ZDHHC13, MTIF2, TIAL1, MTHFR, DUSP11, PDILT, FBXL19, N4BP2, CAPN13, IL13RA1, CD200, UCP1, RD3, COMT, ZBTB14, CLHC1, MLC1, EDN1, GNB4, KIAA0753, NEURL3, MPZL2, SRSF11, LANCL3, SLC37A1,
RABIF, SAMHD1, SPINT1, MICU2, STX3, NPY2R, SPIC, ITGB6, ASB7

Low expression (585):
KCTD18 B4GALNT3 SCAMP2 DMRTA1 PLCH1 ARAP3 TMEM230 GPHB5 C8A HEATR3 FURIN DHX38 RECQL TFIP11 ORC1 OARD1 VGLL3 JMJD4 HOXD1 LGI2 PKD1L3 STAT2 AOC3 FBXW9 TLN2
SGMS2 MGME1 NEK6 KCNA6 STK10 PXMP4 CLGN TUFT1 AFAP1 CYP1A2 DCP2 THAP12 FLT4 MYBL2 TAS2R38 MS4A1 SYT7 TAX1BP3 CXXC5 CASZ1 NDUFAF4 HOXC5 DDIT4 BAG5 RHOBTB1
ESF1 CCR3 PRRG2 PTCD3 FGFBP3 LOC100129520 MINDY3 DUSP23 CBY2 ATP2C1 MIEF1 YIPF1 CARF TMEM88 CCDC134 SPATA46 KLHDC7A PPHLN1 ADRA1D UBE2G1 NABP1 RAB38 EFCAB11 IL13 KRT222
CLMP ZBTB35 ATG9A NCAPD2 ANKRD34C SORT1 IFT20 IGF1R GPR160 SLC13A4 KIF27 MLLT6 CPA2 MOB1B SLC35C1 HAPLN2 ARC PMEL DEXI CFAP126 LTB SPATC1 FBXW7 FAM131B ACOX2
PARP2 EIF5A2 ATF6 MRE11 PLEKHO1 KLHL38 GCNT3 YRDC MYO5C CACNB4 GPD1 TMEM177 C15orf61 TRIM54 TTC21A ATF7IP2 SLC50A1 ZKSCAN3 GAPDHS RNF220 HNRNPH2 UTS2R LPIN3 ADAMTS7 TLK1
NMUR1 ACVR1 KCNS2 LSM14B REEP1 INSR PTN SLC26A9 KCNG4 ATG4C ADCY9 G0S2 RNF43 DHPS EID2 EML1 WDR36 TIMM21 TMEM185A PARD6A AK9 DPH1 GCDH CACNG3 PC
C1orf210 ROBO4 TRIOBP GTPBP3 NDUFV1 MGAT5B MCHR1 SF3B5 SGCA CDCP1 CCDC85B WNK4 GLS2 TRNP1 CKM MCU RASGEF1B ACBD6 LRRC8E PACRG FITM2 FLNC DIPK1A CPLX1 TTC39B
MYO1D MROH6 FOXI2 C6orf120 SEMA3E RGS7BP PIP4K2A WLS YBX3 DDR2 LAMC3 NOD2 SH3PXD2A TTC16 POFUT1 ENTPD7 TRIM14 SUCNR1 TTC36 KRT32 HOXD12 TUSC1 POLR1B ETV1 DACT1
MRPL55 GID4 TRMT2B PRP4K WDR89 TRIM6 TRNAU1AP EIF2AK3 APOL2 XYLB HOXB5 ARB2A TBL1XR1 BCAS2 TNFSF12 CPEB3 FMO3 RASGRP4 RAB37 EXPH5 SARM1 MAP1LC3A SGK2 RAPGEF5 LRRC39
SECISBP2L CCDC102A PLEKHA8 ASAP2 POLR1E VRTN SHB LYST NPR3 GPR155 NREP SUN2 GIMAP1-GIMAP5 RTF2 DIRAS2 PPIB MYLK4 PKP4 GPR157 CUEDC2 DIAPH3 BORCS8 CDS1 ZNF804A FHDC1
GPR34 INPP5D C16orf90 ZBTB45 CCDC14 PRR16 CD22 SF3B4 GIPC2 C1QTNF5 ESCO2 TANGO6 PYROXD1 ZYX UQCRHL BCL2L15 CHST14 HEXIM1 LAMA5 KCNJ11 TMEM139 FNDC4 NUMB IFI16 PSMD11
SLC25A13 PIGA GRINA EHD1 NAIF1 RPAIN SLC17A7 SDHAF2 NDST3 INPP5J FMR1 S1PR4 PABPC1L TMEM178A SAP30L CDV3 TRMT13 TMEM238 PROS1 ASIC4 TGS1 SORD SFMBT2 COL14A1 PPM1J
C11orf87 NRN1 NXPE3 ATP5MJ ASAP1 ANKRD33B TCF20 ANKMY1 PSCA ZFTRAF1 INIP ICA1 GPR150 GMPR2 UBALD2 DIO3 ROBO2 RIPK1 PTPDC1 ITGA9 METTL15 CADPS KCNK6 TMEM11 TMTC2
VTI1A ADARB1 FKBP2 STK38L PRKCB BRAF UEVLD OTUD7B FNBP4 RAPGEF2 ANKRD53 DMAC1 LRIG2 SCN1B PURB RASSF5 FAABTP BFSP2 EFHD2 MED24 NLRP6 DENND1C ST8SIA2 EPHX4 TCAP
KHDRBS3 CBR4 LZTS2 SEH1L TP53INP2 COQ5 FABP2 MVP PTPRE SMIM1 FKBP8 TMEM256 LRRTM3 RAMAC PPP1R14A NSMF CAD GPR152 NOL8 HFE CHRNA5 NRIP3 TSPO SMAD3 VWA3B
FN3K SLC25A31 TCF23 GTSF1L KIAA1217 CCNI CTR9 MZB1 RHOU CCDC33 PTTG1 ENPEP ARHGAP44 COL5A1 RNASE6 FAM163A CAP2 PHACTR3 CD40LG VSX1 CRLF1 NDUFB3 KLHL18 DDX46 FBXO9
REPS2 EIF1AY TRIM16 CLMB SLC25A21 WASF2 ABHD17A IL17A SPIRE2 SCTR GARRE1 MGST3 EIF5B TMED5 MAP1A ARPP19 BRPF1 SIPA1L3 TXNL4B KLF13 ZAR1 THEM6 DDX28 SSUH2 SEC14L3
ADIPOR1 SPECC1 PI15 ERBB3 NAA50 PADI3 PSMC6 FAM135A CHCT1 POLR3G TMEM17 TMEM151B TBX20 RPS6KA1 PIWIL1 SGTB SPAG9 BTBD10 UPK2 FUT9 ZBTB38 GIT1 WDR62 LAMTOR4 ZBTB42
PPP1CB ABCA5 RPS19BP1 SAMM50 KCNN3 NCBP1 SLC3A2 PBRM1 R3HCC1L KRT71 ABO NOBOX MICU1 ZNF212 CIT RPRD2 FAM168B THAP11 ZNF707 TJP1 ASB11 CATSPER2 HOATZ LOC101928220 KCNAB3
CLEC4D NDUFAB1 TCEAL5 PORCN GATAD2A ZNF326 LILRB4 TEPSIN NDUFAF5 SCN4B ARHGAP42 RGS6 KCNC3 ADGRG2 MAN1C1 CCR1 SIRT1 TIAM2 PMM1 SPHKAP PCCB H1-0 HMX2 TTC28 PAX1
ZBTB7B ATP2A2 TALDO1 WSB2 TMEM106A HMGXB4 SURF2 FNDC5 GNAT3 BLOC1S4 SLC36A3 IMPA1 ZNF526 PYGO2 SLC7A2 GPR63 CNBP CEP76 RANBP17 PEDS1 CDHR1 CUX2 PRKD2 KLC3 PLS1
KLK8 TMPRSS5 UNC50 GLCCI1 POLRMT OSBP PCYT1B CYTH3 PIN4 ST3GAL6 AGAP3 NLN PSMD13 CD53 PCID2 ZWILCH TRADD GPRIN3 GYPC LARP7 ELMOD1 KIF9 SLC4A10 F5 UBE3C
RABEP1 EPHA10 GLT8D2 TRAK1 LRRC20 TRAF2 THOC7 CNGA1 GLRX HSD17B1 TYW5 GRXCR1 SLC27A5 TK1 TAB3 ABLIM1 ZNF174 ANAPC11 METTL24 GLMN MUTYH SUGCT TMEM52B ZNF646 PCDHB11
ZNF688 IFNGR2 DCUN1D3 AK7 MTMR2 MEGF9 CHM PRAM1 SCN1A EIF4G2
